RNA helicase activity
Danio rerio, Gene Ontology annotations

Unwinding of an RNA helix, driven by ATP hydrolysis.

Identifier: GO:0003724
Synonyms: ATP-dependent RNA helicase activity
Parent terms: is a helicase activity; is a ATP-dependent activity, acting on RNA; is a catalytic activity, acting on RNA
Child terms with annotated genes: 5'-3' RNA helicase activity (6); 3'-5' RNA helicase activity (2)
Aspect: molecular function
Evidence codes: IBA biological aspect of ancestor; IEA electronic annotation; ISS sequence or structural similarity

Genes annotated directly (3):
- g3bp1 (G3BP stress granule assembly factor 1): enables, IBA
- supv3l1 (SUV3-like helicase): enables, IEA; ISS
- ascc3 (activating signal cointegrator 1 complex subunit 3): enables, IBA

Genes annotated directly: enables, IEA (24):
aqr, ddx20, ddx23, ddx31, ddx4, ddx41, ddx6, ddx61, dhx15, dhx29, dhx32a, dhx32b, dhx33, dhx34, dhx35, dhx37, dhx40, dhx57, dhx58, helz, skic2, tdrd12, tdrd9, ythdc2

Genes annotated directly: enables, IEA; IBA (23):
ddx55, eif4a3, dhx8, ddx5, ddx43, snrnp200, ddx46, ddx42, ddx39b, ddx51, ddx3xa, ddx24, dhx9, ddx10, ddx21, ddx3xb, dhx36, ddx17, ddx39aa, ddx52, eif4a2, dhx30, upf1

Further genes annotated to more specific terms (5):
ighmbp2, mov10a, mov10b.1, mov10b.2, mov10l1
